regulation of ketone biosynthetic process (GO:0010566)
Danio rerio, FishEnrichr library GO Biological Process GeneRIF Predicted zscore

Set type: genes predicted for the term from their co-expression with genes already linked to it

Genes (89):
stab2, egf, esr2b, elovl2, inppl1a, slco1d1, leg1.2, aldh7a1, ak2, hsd17b4, cxadr, uqcrb, manf, tfr2, creb3l2, col9a1b, met, cd2ap, cemip2, ihha, rpl5a, tmem88a, igfbp2a, agt, cldn15lb,
flt4, gpx4a, plod1a, cnpy1, tp63, f10, slc11a2, aqp3a, mthfd1b, apoa4b.1, rpl22l1, leg1.1, cav1, slc16a7, tfa, pllp, pgrmc1, dio1, dio2, dlc, sox18, s1pr1, sdc2, rbp4, vdac2,
angptl3, ptgdsb.1, sparc, bmp2a, rpl22, jupa, igfbp1a, myo1b, igf1, tspan36, entpd5a, aldh1l1, egfl7, etsrp, gas6, foxa2, rpl36, cd164, igfbp3, mafba, crabp2a, bmp3, gamt, ihhb, ephb4b,
tm4sf5, hoxc9a, ajuba, rasl11b, cdo1, apoba, abcc6a, eepd1, ar, hamp, shbg, optn, shhb, slc26a2
